Gene list: KMOE-2
Species: Homo sapiens
Database: Harmonizome dataset COSMIC Cell Line Gene CNV Profiles
Description: disease: erythremia acute (Cell Line Ontology, CLO_0007114)
Set type: cell line
Association: gene-cell line associations by copy number variation of gene across cell lines
Measurement: copy number variation by microarray

High copy number (58):
- SUDS3 (SIN3A corepressor complex component SDS3)
- MIR4498 (microRNA 4498)
- CIT (citron rho-interacting serine/threonine kinase)
- MSI1 (musashi RNA binding protein 1)
- SRSF9 (serine and arginine rich splicing factor 9)
- RNF34 (ring finger protein 34)
- OASL (2'-5'-oligoadenylate synthetase like)
- ACADS (acyl-CoA dehydrogenase short chain)
- GATC (glutamyl-tRNA amidotransferase subunit C)
- PLA2G1B (phospholipase A2 group IB)
- VSIG10 (V-set and immunoglobulin domain containing 10)
- WSB2 (WD repeat and SOCS box containing 2)
- SIRT4 (sirtuin 4)
- TRIAP1 (TP53 regulated inhibitor of apoptosis 1)
- NRAV (negative regulator of antiviral response)
- BICDL1 (BICD family like cargo adaptor 1)
- PRKAB1 (protein kinase AMP-activated non-catalytic subunit beta 1)
- TAOK3 (TAO kinase 3)
- RPLP0 (ribosomal protein lateral stalk subunit P0)
- KSR2 (kinase suppressor of ras 2)
- MLEC (malectin)
- RNF10 (ring finger protein 10)
- PXN (paxillin)
- GCN1 (GCN1 activator of EIF2AK4)
- MIR1178 (microRNA 1178)
- COX6A1 (cytochrome c oxidase subunit 6A1)
- COQ5 (coenzyme Q5, methyltransferase)
- P2RX4 (purinergic receptor P2X 4)
- C12orf43 (chromosome 12 open reading frame 43)
- KDM2B (lysine demethylase 2B)
- RAB35 (RAB35, member RAS oncogene family)
- ANAPC5 (anaphase promoting complex subunit 5)
- CAMKK2 (calcium/calmodulin dependent protein kinase kinase 2)
- MIR4700 (microRNA 4700)
- PEBP1 (phosphatidylethanolamine binding protein 1)
- HNF1A-AS1 (HNF1A antisense RNA 1)
- PXN-AS1 (PXN antisense RNA 1)
- HSPB8 (heat shock protein family B (small) member 8)
- UNC119B (unc-119 lipid binding chaperone B)
- P2RX7 (purinergic receptor P2X 7)
- CABP1 (calcium binding protein 1)
- SRRM4 (serine/arginine repetitive matrix 4)
- POP5 (POP5 ribonuclease P/MRP subunit)
- HNF1A (HNF1 homeobox A)
- RFC5 (replication factor C subunit 5)
- DYNLL1 (dynein light chain LC8-type 1)
- CCDC60 (coiled-coil domain containing 60)
- LINC00934 (long independently transcribed non-coding RNA 934)
- TMEM233 (transmembrane protein 233)
- SNX5 (sorting nexin 5)
- SNORD17 (small nucleolar RNA, C/D box 17)
- MGME1 (mitochondrial genome maintenance exonuclease 1)
- PCSK2 (proprotein convertase subtilisin/kexin type 2)
- BFSP1 (beaded filament structural protein 1)
- SPPL3 (signal peptide peptidase like 3)
- RRBP1 (ribosome binding protein 1)
- BANF2 (BANF family member 2)
- DSTN (destrin, actin depolymerizing factor)

Low copy number (27):
DCAF5, MIR548F4, TRIM13, SPRYD7, KCNRG, CTAGE10P, MIR16-1, MIR3613, ARL11, KPNA3, DLEU2, EBPL, SETDB2, MLNR, PHF11, RCBTB1, AUTS2, FNDC3A, CAB39L, CDADC1, DLEU1, LINC00462, CYSLTR2, RCBTB2, LPAR6,
RB1, MACROD2
